Organism: Homo sapiens
Source: DisGeNET, all sources
Class: Finding

Score 0.3 or more (5):
- PMP22 (peripheral myelin protein 22)
- TTPA (alpha tocopherol transfer protein)
- ABAT (4-aminobutyrate aminotransferase)
- CHRNB2 (cholinergic receptor nicotinic beta 2 subunit)
- ATXN7 (ataxin 7)

Score 0.1 to 0.3 (196):
AARS1 ACO2 ACTA1 ADCY6 JAG1 BIN1 ASAH1 ATP1A1 ATP1A3 KIF1A DST ENTPD1 CD59 CDK5 CFL2 CHAT LYST CNTN1 COL4A1 COL6A1 COL12A1 COL13A1 COX6A1 DAG1 DNM2
DPAGT1 TYMP EGR2 ERCC6 FKTN FHL1 GAA GFPT1 GJB1 H3-3A HADHA HADHB DNAJB2 HSPB1 IFRD1 IGHMBP2 KARS1 LAMA2 LAMB2 LMNA MARS1 MME MPV17 MPZ MTM1
MT-TT MYL1 MYO9A NEB NEFL OCRL OPA1 PEX1 PEX12 PLEC POLG DNAJC3 PRNP PRPS1 PEX2 PEX5 RFC1 RYR1 SBF1 ATXN1 SCN9A SLC18A3 SLC25A1 SMN1 SMN2
SNAP25 SOX10 SURF1 VAMP1 TBCD TPM2 TPM3 TTN UBA1 VCP XK XRCC1 RAB7A GAN COLQ PEX3 CNTNAP1 PDXK PEX11B MCM3AP AIFM1 LARGE1 VAPB TRIP4 SNAP29
MYOT GOSR2 TECPR2 FIG4 MFN2 SLC12A6 SCO2 DNM1L SPEG KLHL41 RXYLT1 TFG NDRG1 SPTLC1 POMT1 ERLIN1 RAI1 PNPLA6 B4GAT1 PNKP MORC2 TRIM32 SETX KIF1B LPIN1
VPS13A BICD2 TRIM2 PIK3R5 PDSS1 CHMP2B HSPB8 FLVCR1 GMPPB ALG6 POMT2 LRP12 DCAF8 ASCC1 ABHD5 SAR1B KCNK9 INPP5K GDAP1 RETREG1 APTX RMND1 ACER3 POMGNT1 TDP1
ZC4H2 ALG1 TWNK JPH1 PNPLA2 PLEKHG5 PRX SPTBN4 TRPV4 SLC5A7 PIEZO2 IRF2BPL SIL1 MTMR14 INF2 REEP1 WNK1 FKRP SLC52A2 CARS2 NARS2 MYH14 PYROXD1 SPG11 RNF170
SBF2 MED25 POMK MEGF10 MYPN POMGNT2 ALG2 LRSAM1 MTRFR FGD4 SYT2 B3GALNT2 LGI4 ALG14 IBA57 ARSI AGRN KBTBD13 CHCHD10 CRPPA TTN-AS1

Disease: Absent reflex
UMLS: C0234146
